Organism: Caenorhabditis elegans
Source: WormBase anatomy annotations

Genes expressed here (5):
- aff-1 (Cell fusion protein aff-1): WBPaper00029363
- cdh-3 (Cadherin-3): WBPaper00002636 | enriched, WBPaper00065841
- ina-1 (Integrin alpha ina-1): WBPaper00050256
- itr-1 (Inositol 1,4,5-trisphosphate receptor itr-1): WBPaper00003693
- sca-1 (Calcium-transporting ATPase): WBPaper00004979

Genes expressed here: enriched, WBPaper00065841 (395):
aagr-4, abch-1, abcx-1, abu-12, abu-13, acn-1, acs-3, adt-1, agmo-1, anr-32, anr-34, appg-2, asah-1, atf-2, atf-8, atm-1, B0280.7, B0393.5, B0403.5, bath-25, bed-3, blmp-1, bus-10, bus-24, C01B10.11,
C05D9.4, C06E7.4, C06G1.1, C06G3.4, C07E3.10, C08G9.2, C09G1.7, C11H1.5, C11H1.9, C13G3.4, C15F1.2, C15H11.16, C16B8.2, C17G10.6, C18D11.1, C23H4.6, C25F9.11, C25F9.2, C25F9.9, C26B9.3, C30G12.4, C34C12.6, C35A11.2, C36B7.5, C36C9.10,
C37H5.14, C44F1.1, C49A9.9, C49H3.16, C52G5.2, ceh-30, ceh-43, cest-10, cgr-1, che-14, cnp-3, col-105, col-109, col-111, col-113, col-14, col-154, col-173, col-174, col-177, col-186, col-33, col-34, col-48, col-61,
col-68, col-69, col-89, col-97, cpg-22, cpg-23, cpn-2, cuti-1, cutl-17, cutl-20, cutl-21, cutl-24, cutl-28, cutl-29, cutl-4, cutl-8, cutl-9, cyp-33B1, cyp-35C1, D1044.6, D1046.11, daam-1, daf-6, dbd-14, dbd-15,
dbd-5, dbd-7, dbd-8, dbd-9, dct-10, dec-7, dex-1, dhc-3, dhs-16, dhs-5, dpy-1, dpy-13, dpy-31, dyf-4, E03H4.8, eat-20, egas-3, elf-1, ets-9, exc-6, F01D5.10, F01D5.6, F07A11.1, F08G2.5, F09C8.1,
F09E10.15, F10D11.6, F10D2.10, F13E9.9, F14D2.19, F17C11.12, F17C11.21, F18A1.1, F18E9.4, F19B2.5, F20B6.9, F20D6.2, F22H10.10, F23A7.4, F23A7.8, F26F12.2, F26H11.4, F32D8.7, F33A8.7, F33D4.6, F35E12.9, F36H1.11, F39D8.3, F44E2.4, F46F3.14,
F46G11.2, F52D2.14, F55C5.2, F55G1.15, F56B3.2, F56D3.1, F57F5.3, F57G12.2, F58D5.7, F58E6.13, F58G1.7, F59C12.4, F59F5.7, fbn-1, fbxa-219, fbxa-50, fbxa-91, fbxb-111, fbxb-72, fil-2, fpn-1.2, fshr-1, gad-2, gasr-8, gcy-18,
glna-1, gpa-17, grd-12, grd-16, grh-1, grl-12, grl-14, grl-18, H03E18.1, H10E21.4, H37A05.4, H40L08.3, hhat-1, hil-7, his-25, hpo-2, hpo-36, hrg-6, idpb-4, idpp-8, igcm-1, itx-1, jud-4, K01A6.4, K02E11.15,
K02G10.15, K03H9.3, K04A8.10, K08B4.5, K08F8.9, K09E3.7, K10H10.14, K12G11.6, kin-6, let-4, let-653, lgc-21, lgc-27, lgc-29, lim-8, lin-26, lin-42, linc-103, linc-118, linc-44, linc-6, linc-7, lipl-6, lips-3, lips-7,
lips-9, lon-8, lpr-1, lpr-3, lpr-4, lpr-5, lpr-6, lron-1, ltd-1, M01G12.9, M02G9.4, M03E7.2, M03F4.6, M04C3.5, M04C9.4, mab-7, mam-5, mam-8, mboa-1, mlt-8, mlt-9, mltn-13, mrpr-1, mua-3, nas-13,
nas-30, nas-31, nas-4, nas-7, nhr-2, nhr-232, nhr-25, noah-2, nsy-4, oac-39, oac-46, oac-49, oac-50, pals-26, pals-27, paqr-3, pgp-8, phlp-2, pho-13, pho-9, pmp-1, pqm-1, pqn-29, pqn-35, ptr-1,
ptr-10, ptr-15, ptr-16, ptr-17, ptr-18, ptr-2, ptr-4, pugs-4, qua-1, R01E6.5, R02E4.3, R03E9.7, R03H10.2, R03H10.6, R05G9R.1, R05H10.7, R07E5.4, R08A2.5, R08F11.7, R102.11, R74.2, ram-5, rig-4, rpr-1, rrn-4.2,
sas-7, sem-2, slc-17.6, sma-1, spch-3, spe-19, spe-36, spi-1, spp-13, sqt-3, sre-45, srg-45, srpr-1.2, srpr-2.2, sru-27, srw-85, str-204, suro-1, T04B2.7, T06D8.10, T07A5.4, T09B4.3, T09F5.12, T10B5.7, T10C6.15,
T13C2.2, T13F3.10, T13G4.1, T16G1.2, T17H7.7, T19A5.3, T19A5.9, T19B10.2, T19C4.16, T27E4.5, T28D6.15, T28F4.3, tbx-8, try-6, twk-11, txdc-12.1, ugt-15, ugt-3, ugt-48, W01A8.10, W02A11.6, W02F12.8, W03C9.1, W04B5.3, W06A11.1,
W09G12.10, W09G12.7, wago-10, wrt-6, Y105E8A.13, Y105E8B.10, Y106G6D.3, Y110A2AL.2, Y113G7B.14, Y18H1A.9, Y32G9B.1, Y38H6A.5, Y39A3A.4, Y45F10D.14, Y46G5A.29, Y47D7A.11, Y48A6B.8, Y48G1BM.6, Y48G8AL.12, Y48G8AL.16, Y48G8AR.3, Y50E8A.11, Y53F4B.10, Y53F4B.27, Y53F4B.43,
Y53G8B.3, Y54F10AM.6, Y54G2A.45, Y54G2A.58, Y55F3BR.2, Y65B4BR.1, Y67A6A.1, Y71G12B.25, ZC373.3, ZC47.11, ZC47.8, zip-10, ZK1010.5, ZK1055.6, ZK1290.10, ZK154.1, ZK380.t2, ZK418.6, ZK484.10, ZK84.1

Structure: ut4
uterine toroidal epithelial cell.
Identifier: WBbt:0006788
Parent terms: is a uterine toroidal epithelial cell
